Glc3Man9GlcNAc2 oligosaccharide glucosidase activity
Xenopus tropicalis, Gene Ontology annotations

Catalysis of the exohydrolysis of the non-reducing terminal glucose residue in the mannosyl-oligosaccharide Glc(3)Man(9)GlcNAc(2).

Identifier: GO:0004573
Synonyms: mannosyl-oligosaccharide glucosidase (processing A-glucosidase I) activity; trimming glucosidase I
Parent terms: is a alpha-glucosidase activity
Aspect: molecular function
Evidence codes: IBA biological aspect of ancestor; IEA electronic annotation

Genes annotated directly (1):
- mogs (mannosyl-oligosaccharide glucosidase): enables, IEA; IBA
